GO term: protein sequestering activity
Species: Caenorhabditis elegans
Database: Gene Ontology annotations
Description: Binding to a protein to prevent it from interacting with other partners or to inhibit its localization to the area of the cell or complex where it is active.
Identifier: GO:0140311
Parent terms: is a molecular sequestering activity
Aspect: molecular function
Evidence codes: IBA biological aspect of ancestor; IDA direct assay; IMP mutant phenotype; ISS sequence or structural similarity; NAS non-traceable author statement

Genes annotated directly (7):
- ced-9 (Apoptosis regulator ced-9): enables, IDA PMID:16208361
- ddl-1 (WASH complex subunit homolog 3): enables, IMP (has input hsf-1) PMID:22265419
- ddl-2 (WASH complex subunit homolog 1): enables, IMP (has input hsf-1) PMID:22265419
- frm-7 (FERM domain-containing protein): enables, IBA
- ftt-2 (14-3-3 domain-containing protein;14-3-3-like protein 2): enables, IMP (has input daf-16) PMID:17098225
- impt-1 (Protein IMPACT homolog): enables, ISS
- pxl-1 (Paxillin homolog 1): enables, IBA

Complexes and other annotated entities (2):
- daf-16-par-5 complex: enables, NAS PMID:16777605
- daf-16-ftt-2 complex: enables, NAS PMID:17098225
